GO term: ribitol 2-dehydrogenase (NAD+) activity
Species: Mus musculus
Database: Gene Ontology annotations
Description: Catalysis of the reaction: D-ribitol + NAD+ = D-ribulose + H+ + NADH.
Identifier: GO:0050255
Parent terms: is a oxidoreductase activity, acting on the CH-OH group of donors, NAD or NADP as acceptor
Aspect: molecular function
Evidence codes: ISO sequence orthology

Genes annotated directly (1):
- Sord (sorbitol dehydrogenase): enables, ISO
